FBXW9 (Homo sapiens): relations recorded in MSigDB transcription factor motif sets

FBXW9 has its expression controlled by CREB1; ELK1; GABPA; GABPB1; GABPB2; LEF1; LMO2; TCF3.